# positive regulation of potassium ion export across plasma membrane

Organism: Saccharomyces cerevisiae S288C
Source: Gene Ontology annotations
Aspect: biological process
Evidence codes: IDA direct assay; IMP mutant phenotype

Any process that activates or increases the frequency, rate or extent of potassium ion export across the plasma membrane.

Genes annotated directly (1):
- SAP185 (Sap185p): acts upstream of or within, IDA PMID:15947196; IMP PMID:15947196

Identifier: GO:1903766
Synonyms: up regulation of potassium ion export across plasma membrane; up-regulation of potassium ion export across plasma membrane; upregulation of potassium ion export across plasma membrane
Parent terms: is a positive regulation of potassium ion transmembrane transport; is a regulation of potassium ion export across plasma membrane
Regulates: positively regulates potassium ion export across plasma membrane
